Organism: Homo sapiens
Source: Enrichr library PFOCR Pathways 2023
Set type: genes read from a pathway figure of a published paper
Resource: https://pfocr.wikipathways.org/

Genes (19):
- SRC (SRC proto-oncogene, non-receptor tyrosine kinase)
- ALB (albumin)
- NOS3 (nitric oxide synthase 3)
- AR (androgen receptor)
- HSP90AA1 (heat shock protein 90 alpha family class A member 1)
- RBP4 (retinol binding protein 4)
- MAPK10 (mitogen-activated protein kinase 10)
- ELANE (elastase, neutrophil expressed)
- F2 (coagulation factor II, thrombin)
- HRAS (HRas proto-oncogene, GTPase)
- TTR (transthyretin)
- PPIA (peptidylprolyl isomerase A)
- MAOB (monoamine oxidase B)
- FDPS (farnesyl diphosphate synthase)
- MAPK14 (mitogen-activated protein kinase 14)
- VDR (vitamin D receptor)
- MME (membrane metalloendopeptidase)
- CDK2 (cyclin dependent kinase 2)
- IL2 (interleukin 2)

Set: PMC5986469 F7
Study: PMC5986469
